# synchronous neurotransmitter secretion

Organism: Mus musculus
Source: Gene Ontology annotations
Aspect: biological process
Evidence codes: IMP mutant phenotype

Release of neurotransmitter at the synapse that lasts for just a few milliseconds after action potential invasion.

Genes annotated directly (1):
- Syt1 (synaptotagmin I): acts upstream of or within, IMP PMID:21521611

Identifier: GO:0071911
Parent terms: is a neurotransmitter secretion
